Gene list: rap1b
Species: Homo sapiens
Database: Harmonizome dataset GeneRIF Biological Term Annotations
Description: RAP1B, member of RAS oncogene family. This gene encodes a member of the RAS-like small GTP-binding protein superfamily. Members of this family regulate multiple cellular processes including cell adhesion and growth and differentiation. This protein localizes to cellular membranes and has been shown to regulate integrin-mediated cell signaling. This protein also plays a role in regulating outside-in signaling in platelets. Alternate splicing results in multiple transcript variants. Pseudogenes of this gene are found on chromosomes 3, 5, 6 and 9. [provided by RefSeq, Oct 2011] (NCBI Entrez Gene Database, 5908)
Set type: biological term
Association: gene-biological term associations from literature-supported statements describing functions of genes
Measurement: association by literature curation

Genes (22):
MIR149, RAP1B, RAP2B, MIR181B1, MTOR, MIR518B, RAP1A, MIR181A1, MIR181D, ITGB3, F2R, SMURF2, RHEB, ITGA2B, THPO, GNA11, ADORA2B, F2RL3, MIR139, MIR181C, GNAI1, RAP2A
